Gene list: TG(22:5(4Z,7Z,10Z,13Z,16Z)/20:3n6/18:4(6Z,9Z,12Z,15Z))
Species: Homo sapiens
Database: Harmonizome dataset HMDB Metabolites of Enzymes
Link: http://www.hmdb.ca/metabolites/HMDB55055
Set type: metabolite
Association: protein-metabolite associations by manual literature curation
Measurement: association by literature curation

Genes (34):
- PNPLA3 (patatin like domain 3, 1-acylglycerol-3-phosphate O-acyltransferase)
- PNLIPRP2 (pancreatic lipase related protein 2 (gene/pseudogene))
- APOB (apolipoprotein B)
- PNLIPRP1 (pancreatic lipase related protein 1)
- CETP (cholesteryl ester transfer protein)
- LPL (lipoprotein lipase)
- APOC3 (apolipoprotein C3)
- LIPE (lipase E, hormone sensitive type)
- CPT1A (carnitine palmitoyltransferase 1A)
- MOGAT2 (monoacylglycerol O-acyltransferase 2)
- CD36 (CD36 molecule (CD36 blood group))
- PNPLA4 (patatin like domain 4, phospholipase and triacylglycerol lipase)
- DGAT1 (diacylglycerol O-acyltransferase 1)
- CEL (carboxyl ester lipase)
- P4HB (prolyl 4-hydroxylase subunit beta)
- SLC27A1 (solute carrier family 27 member 1)
- APOA4 (apolipoprotein A4)
- PLB1 (phospholipase B1)
- APOE (apolipoprotein E)
- LIPF (lipase F, gastric type)
- MOGAT1 (monoacylglycerol O-acyltransferase 1)
- CPT1B (carnitine palmitoyltransferase 1B)
- MOGAT3 (monoacylglycerol O-acyltransferase 3)
- MGLL (monoglyceride lipase)
- APOA5 (apolipoprotein A5)
- PNLIP (pancreatic lipase)
- LIPG (lipase G, endothelial type)
- LIPA (lipase A, lysosomal acid type)
- CES1 (carboxylesterase 1)
- DGAT2 (diacylglycerol O-acyltransferase 2)
- CPT2 (carnitine palmitoyltransferase 2)
- APOA1 (apolipoprotein A1)
- LIPC (lipase C, hepatic type)
- MTTP (microsomal triglyceride transfer protein)
